Organism: Homo sapiens
Source: TransmiR v3, ChIP-seq

Level 1: binding at a predicted promoter (180):
hsa-mir-10392, hsa-mir-10394, hsa-mir-10395, hsa-mir-10396a, hsa-mir-10396b, hsa-mir-10397, hsa-mir-103a-2, hsa-mir-10400, hsa-mir-10401, hsa-mir-10522, hsa-mir-1179, hsa-mir-1183, hsa-mir-1184-1, hsa-mir-1199, hsa-mir-1205, hsa-mir-1206, hsa-mir-1207, hsa-mir-12114, hsa-mir-12119, hsa-mir-12122, hsa-mir-12130, hsa-mir-12135, hsa-mir-12136, hsa-mir-1225, hsa-mir-1234,
hsa-mir-1237, hsa-mir-1255b-2, hsa-mir-128-2, hsa-mir-1302-10, hsa-mir-1302-3, hsa-mir-1303, hsa-mir-132, hsa-mir-153-2, hsa-mir-1538, hsa-mir-15a, hsa-mir-16-1, hsa-mir-1843, hsa-mir-191, hsa-mir-195, hsa-mir-200a, hsa-mir-200b, hsa-mir-21, hsa-mir-212, hsa-mir-23a, hsa-mir-23b, hsa-mir-24-1, hsa-mir-24-2, hsa-mir-2467, hsa-mir-27a, hsa-mir-27b,
hsa-mir-3135a, hsa-mir-3143, hsa-mir-3178, hsa-mir-3180-1, hsa-mir-3180-2, hsa-mir-3180-3, hsa-mir-3180-4, hsa-mir-3180-5, hsa-mir-3184, hsa-mir-3188, hsa-mir-3193, hsa-mir-3198-1, hsa-mir-326, hsa-mir-335, hsa-mir-33b, hsa-mir-3613, hsa-mir-3648-1, hsa-mir-3648-2, hsa-mir-3649, hsa-mir-3658, hsa-mir-3661, hsa-mir-3678, hsa-mir-3679, hsa-mir-3908, hsa-mir-3913-1,
hsa-mir-3913-2, hsa-mir-3919, hsa-mir-3927, hsa-mir-3928, hsa-mir-3940, hsa-mir-425, hsa-mir-4278, hsa-mir-429, hsa-mir-4440, hsa-mir-4441, hsa-mir-4442, hsa-mir-4477a, hsa-mir-4503, hsa-mir-4508, hsa-mir-4515, hsa-mir-4522, hsa-mir-4660, hsa-mir-4665, hsa-mir-4667, hsa-mir-4669, hsa-mir-4672, hsa-mir-4674, hsa-mir-4677, hsa-mir-4712, hsa-mir-4730,
hsa-mir-4733, hsa-mir-4741, hsa-mir-4746, hsa-mir-4747, hsa-mir-4748, hsa-mir-4754, hsa-mir-4757, hsa-mir-4767, hsa-mir-4784, hsa-mir-4793, hsa-mir-4795, hsa-mir-4796, hsa-mir-497, hsa-mir-5194, hsa-mir-548o, hsa-mir-550a-2, hsa-mir-5584, hsa-mir-564, hsa-mir-568, hsa-mir-5692c-2, hsa-mir-5693, hsa-mir-5696, hsa-mir-591, hsa-mir-595, hsa-mir-6073,
hsa-mir-6081, hsa-mir-612, hsa-mir-6129, hsa-mir-613, hsa-mir-6131, hsa-mir-615, hsa-mir-632, hsa-mir-638, hsa-mir-639, hsa-mir-648, hsa-mir-6505, hsa-mir-6511a-2, hsa-mir-6515, hsa-mir-6529, hsa-mir-658, hsa-mir-661, hsa-mir-663a, hsa-mir-6721, hsa-mir-6722, hsa-mir-6724-1, hsa-mir-6724-2, hsa-mir-6724-3, hsa-mir-6724-4, hsa-mir-6726, hsa-mir-6770-2,
hsa-mir-6773, hsa-mir-6777, hsa-mir-6793, hsa-mir-6799, hsa-mir-6806, hsa-mir-6825, hsa-mir-6833, hsa-mir-6835, hsa-mir-6837, hsa-mir-6858, hsa-mir-6859-2, hsa-mir-6883, hsa-mir-6889, hsa-mir-7-2, hsa-mir-7112, hsa-mir-7155, hsa-mir-7845, hsa-mir-7850, hsa-mir-7976, hsa-mir-8057, hsa-mir-8071-1, hsa-mir-8075, hsa-mir-8076, hsa-mir-8078, hsa-mir-8089,
hsa-mir-9-2, hsa-mir-922, hsa-mir-942, hsa-mir-9851, hsa-mir-9901

Level 2: binding at a promoter supported by high-throughput data (377):
hsa-mir-553, hsa-mir-6844, hsa-mir-1238, hsa-mir-555, hsa-mir-8077, hsa-mir-340, hsa-mir-6079, hsa-mir-4706, hsa-mir-3198-2, hsa-mir-4673, hsa-mir-4485, hsa-mir-3163, hsa-mir-1292, hsa-mir-5187, hsa-mir-659, hsa-mir-6511b-2, hsa-mir-5695, hsa-mir-423, hsa-mir-6754, hsa-mir-6785, hsa-mir-1233-2, hsa-mir-3121, hsa-mir-3120, hsa-mir-3656, hsa-mir-2355,
hsa-mir-4444-1, hsa-mir-4473, hsa-mir-4320, hsa-mir-626, hsa-mir-4633, hsa-mir-502, hsa-mir-4458, hsa-mir-5094, hsa-mir-5001, hsa-mir-3677, hsa-mir-6849, hsa-mir-499a, hsa-mir-148b, hsa-mir-579, hsa-mir-19a, hsa-mir-640, hsa-mir-6124, hsa-mir-4655, hsa-mir-3621, hsa-mir-6743, hsa-mir-1302-4, hsa-mir-4691, hsa-mir-491, hsa-mir-601, hsa-mir-6894,
hsa-mir-8055, hsa-mir-6888, hsa-mir-3173, hsa-mir-1277, hsa-mir-6084, hsa-mir-6728, hsa-mir-6797, hsa-mir-500b, hsa-mir-4651, hsa-mir-320b-2, hsa-mir-339, hsa-mir-6868, hsa-mir-6816, hsa-mir-30c-1, hsa-mir-6885, hsa-mir-151a, hsa-mir-7705, hsa-mir-96, hsa-mir-7974, hsa-mir-4653, hsa-mir-3620, hsa-let-7a-1, hsa-mir-6790, hsa-let-7i, hsa-mir-3662,
hsa-mir-5010, hsa-mir-941-4, hsa-mir-2278, hsa-mir-6734, hsa-mir-4263, hsa-mir-548k, hsa-mir-1537, hsa-mir-5581, hsa-mir-5000, hsa-mir-1306, hsa-mir-3691, hsa-mir-4727, hsa-mir-548ar, hsa-mir-182, hsa-mir-630, hsa-mir-3686, hsa-mir-4786, hsa-mir-362, hsa-mir-664b, hsa-mir-619, hsa-mir-4723, hsa-mir-6800, hsa-mir-562, hsa-mir-1244-1, hsa-mir-6780b,
hsa-mir-25, hsa-mir-7110, hsa-mir-616, hsa-mir-6821, hsa-mir-644a, hsa-mir-3191, hsa-mir-4434, hsa-mir-20a, hsa-mir-1228, hsa-mir-941-5, hsa-mir-4657, hsa-mir-558, hsa-mir-6749, hsa-mir-6850, hsa-mir-4751, hsa-mir-486-1, hsa-mir-548n, hsa-mir-3671, hsa-mir-7106, hsa-mir-6847, hsa-mir-7150, hsa-mir-6857, hsa-mir-223, hsa-mir-1273g, hsa-mir-3935,
hsa-mir-26a-2, hsa-mir-550a-1, hsa-mir-3654, hsa-mir-4680, hsa-mir-3605, hsa-mir-4762, hsa-mir-4644, hsa-mir-3064, hsa-mir-7113, hsa-mir-185, hsa-mir-6877, hsa-mir-1343, hsa-mir-3136, hsa-mir-3176, hsa-mir-3192, hsa-mir-4779, hsa-mir-3179-1, hsa-let-7d, hsa-mir-7844, hsa-mir-3153, hsa-mir-101-1, hsa-mir-3202-1, hsa-mir-4659a, hsa-mir-6823, hsa-mir-548aw,
hsa-mir-6719, hsa-mir-3157, hsa-mir-6895, hsa-mir-4295, hsa-mir-940, hsa-mir-6866, hsa-mir-6859-3, hsa-mir-6752, hsa-mir-941-1, hsa-mir-939, hsa-mir-4744, hsa-mir-6511a-1, hsa-mir-6813, hsa-mir-4999, hsa-mir-4422, hsa-mir-4690, hsa-mir-186, hsa-mir-6789, hsa-mir-374b, hsa-mir-6747, hsa-mir-6755, hsa-mir-6802, hsa-mir-4753, hsa-mir-548u, hsa-mir-6779,
hsa-mir-6808, hsa-mir-5095, hsa-mir-1256, hsa-mir-1227, hsa-mir-6502, hsa-mir-559, hsa-mir-6796, hsa-mir-6766, hsa-mir-4637, hsa-mir-623, hsa-mir-6829, hsa-mir-3609, hsa-mir-641, hsa-mir-3680-2, hsa-mir-744, hsa-mir-548o-2, hsa-mir-421, hsa-mir-1825, hsa-mir-1285-1, hsa-mir-6801, hsa-mir-1233-1, hsa-mir-6839, hsa-mir-6770-3, hsa-mir-545, hsa-mir-6762,
hsa-mir-1200, hsa-mir-6778, hsa-mir-15b, hsa-mir-4714, hsa-mir-5047, hsa-mir-548an, hsa-mir-1291, hsa-mir-636, hsa-mir-6739, hsa-mir-3199-2, hsa-mir-6855, hsa-mir-941-3, hsa-mir-8072, hsa-mir-320a, hsa-mir-501, hsa-mir-1254-1, hsa-mir-3175, hsa-mir-301b, hsa-mir-6125, hsa-mir-6817, hsa-mir-1226, hsa-mir-18a, hsa-mir-6878, hsa-mir-5096, hsa-mir-4535,
hsa-mir-6854, hsa-mir-2909, hsa-mir-532, hsa-mir-30b, hsa-mir-634, hsa-mir-877, hsa-mir-590, hsa-mir-183, hsa-mir-4498, hsa-mir-637, hsa-mir-625, hsa-mir-3917, hsa-mir-1204, hsa-mir-4642, hsa-mir-5089, hsa-mir-6791, hsa-mir-643, hsa-mir-3179-4, hsa-mir-6501, hsa-mir-6836, hsa-mir-943, hsa-mir-6511b-1, hsa-mir-6508, hsa-mir-26b, hsa-mir-6781,
hsa-mir-6870, hsa-mir-6840, hsa-mir-6750, hsa-mir-576, hsa-mir-378j, hsa-mir-1289-1, hsa-mir-3130-2, hsa-mir-6882, hsa-mir-30e, hsa-mir-765, hsa-mir-106b, hsa-mir-3657, hsa-mir-500a, hsa-mir-6768, hsa-mir-6874, hsa-mir-6759, hsa-mir-5006, hsa-mir-6832, hsa-mir-130b, hsa-mir-7706, hsa-mir-7111, hsa-mir-4681, hsa-mir-29c, hsa-mir-4787, hsa-mir-664a,
hsa-mir-3150a, hsa-mir-6831, hsa-mir-6826, hsa-mir-6869, hsa-mir-3115, hsa-mir-3122, hsa-mir-6871, hsa-mir-6727, hsa-mir-6848, hsa-mir-6767, hsa-mir-4742, hsa-mir-3618, hsa-mir-4745, hsa-mir-6803, hsa-mir-1281, hsa-mir-16-2, hsa-mir-5587, hsa-mir-4469, hsa-mir-6818, hsa-mir-1539, hsa-mir-3684, hsa-mir-4676, hsa-mir-548at, hsa-mir-6070, hsa-mir-3680-1,
hsa-let-7g, hsa-mir-3610, hsa-mir-544b, hsa-mir-4534, hsa-mir-4738, hsa-mir-19b-1, hsa-mir-30d, hsa-mir-660, hsa-mir-6512, hsa-mir-6780a, hsa-mir-762, hsa-mir-6820, hsa-mir-92a-1, hsa-mir-4317, hsa-mir-4292, hsa-mir-374a, hsa-mir-5090, hsa-mir-1180, hsa-mir-548d-1, hsa-mir-1304, hsa-mir-4258, hsa-mir-6824, hsa-mir-95, hsa-mir-4523, hsa-mir-5009,
hsa-mir-4254, hsa-mir-3666, hsa-mir-761, hsa-mir-624, hsa-mir-4750, hsa-mir-1293, hsa-mir-4448, hsa-mir-4467, hsa-mir-1296, hsa-mir-5697, hsa-mir-6807, hsa-mir-5091, hsa-mir-769, hsa-mir-29b-2, hsa-mir-6770-1, hsa-mir-4771-2, hsa-mir-3912, hsa-let-7f-1, hsa-mir-6075, hsa-mir-4782, hsa-mir-1909, hsa-mir-6735, hsa-mir-941-2, hsa-mir-17, hsa-mir-188,
hsa-mir-3607, hsa-mir-7-1, hsa-mir-4761, hsa-mir-6516, hsa-mir-586, hsa-mir-597, hsa-mir-593, hsa-mir-4449, hsa-mir-1288, hsa-mir-3138, hsa-mir-550a-3, hsa-mir-93, hsa-mir-6786, hsa-mir-1273c, hsa-mir-3942, hsa-mir-1273f, hsa-mir-33a, hsa-mir-22, hsa-mir-6514, hsa-mir-3936, hsa-mir-6804, hsa-mir-3164, hsa-mir-3133, hsa-mir-4707, hsa-mir-6812,
hsa-mir-4474, hsa-mir-1278

Transcription factor: BRD3 (bromodomain containing 3)
